# Cells - Cultured Fibroblasts Male 60-69

Organism: Homo sapiens
Source: Enrichr library GTEx Tissues V8 2023
Set type: genes expressed above or below average in a tissue or tissue sample
Resource: https://gtexportal.org/home/

Up-regulated or higher (100):
- ADAM12 (ADAM metallopeptidase domain 12)
- ADAM9 (ADAM metallopeptidase domain 9)
- ADAMTS6 (ADAM metallopeptidase with thrombospondin type 1 motif 6)
- ADAMTSL1 (ADAMTS like 1)
- ALDH1L2 (aldehyde dehydrogenase 1 family member L2)
- ANXA2 (annexin A2)
- ARSJ (arylsulfatase family member J)
- CALU (calumenin)
- CCBE1 (collagen and calcium binding EGF domains 1)
- CCDC80 (coiled-coil domain containing 80)
- CD109 (CD109 molecule)
- CKAP4 (cytoskeleton associated protein 4)
- CLEC11A (C-type lectin domain containing 11A)
- COL12A1 (collagen type XII alpha 1 chain)
- COL1A1 (collagen type I alpha 1 chain)
- COL1A2 (collagen type I alpha 2 chain)
- COL5A2 (collagen type V alpha 2 chain)
- COL6A3 (collagen type VI alpha 3 chain)
- CTHRC1 (collagen triple helix repeat containing 1)
- CUL4B (cullin 4B)
- DCBLD2 (discoidin, CUB and LCCL domain containing 2)
- DKK1 (dickkopf Wnt signaling pathway inhibitor 1)
- DSEL (dermatan sulfate epimerase like)
- DUSP10 (dual specificity phosphatase 10)
- EIF2AK4 (eukaryotic translation initiation factor 2 alpha kinase 4)
- FAP (fibroblast activation protein alpha)
- FBN1 (fibrillin 1)
- FBN2 (fibrillin 2)
- FGF5 (fibroblast growth factor 5)
- FKBP10 (FKBP prolyl isomerase 10)
- FKBP14 (FKBP prolyl isomerase 14)
- FN1 (fibronectin 1)
- FRMD6 (FERM domain containing 6)
- GALNT5 (polypeptide N-acetylgalactosaminyltransferase 5)
- GANAB (glucosidase II alpha subunit)
- GCNT1 (glucosaminyl (N-acetyl) transferase 1)
- GNPNAT1 (glucosamine-phosphate N-acetyltransferase 1)
- GPR176 (G protein-coupled receptor 176)
- GPX8 (glutathione peroxidase 8 (putative))
- GREM1 (gremlin 1, DAN family BMP antagonist)
- HAS2 (hyaluronan synthase 2)
- HIF1A (hypoxia inducible factor 1 subunit alpha)
- HMGA1 (high mobility group AT-hook 1)
- HMGA2 (high mobility group AT-hook 2)
- HOXC8 (homeobox C8)
- HS3ST3A1 (heparan sulfate-glucosamine 3-sulfotransferase 3A1)
- HS3ST3B1 (heparan sulfate-glucosamine 3-sulfotransferase 3B1)
- IGF2BP2 (insulin like growth factor 2 mRNA binding protein 2)
- IGF2BP3 (insulin like growth factor 2 mRNA binding protein 3)
- IKBIP (IKBKB interacting protein)
- ITGBL1 (integrin subunit beta like 1)
- KCNK2 (potassium two pore domain channel subfamily K member 2)
- KDELR3 (KDEL endoplasmic reticulum protein retention receptor 3)
- LGALS1 (galectin 1)
- LMAN1 (lectin, mannose binding 1)
- LOX (lysyl oxidase)
- LOXL2 (lysyl oxidase like 2)
- MME (membrane metalloendopeptidase)
- MRC2 (mannose receptor C-type 2)
- MYOF (myoferlin)
- NECTIN3 (nectin cell adhesion molecule 3)
- NID2 (nidogen 2)
- NT5E (5'-nucleotidase ecto)
- OPN3 (opsin 3)
- OR1J4 (olfactory receptor family 1 subfamily J member 4)
- OSTC (oligosaccharyltransferase complex non-catalytic subunit)
- PAPPA (pappalysin 1)
- PCDHGA11 (protocadherin gamma subfamily A, 11)
- PCDHGB4 (protocadherin gamma subfamily B, 4)
- PCOLCE (procollagen C-endopeptidase enhancer)
- PLOD1 (procollagen-lysine,2-oxoglutarate 5-dioxygenase 1)
- PLOD2 (procollagen-lysine,2-oxoglutarate 5-dioxygenase 2)
- PRR16 (proline rich 16)
- PTX3 (pentraxin 3)
- RAI14 (retinoic acid induced 14)
- RCN1 (reticulocalbin 1)
- RCN3 (reticulocalbin 3)
- RECK (reversion inducing cysteine rich protein with kazal motifs)
- RFX8 (regulatory factor X8)
- RRAS2 (RAS related 2)
- SEC22B (SEC22 homolog B, vesicle trafficking protein)
- SERPINE1 (serpin family E member 1)
- SPOCD1 (SPOC domain containing 1)
- SSR3 (signal sequence receptor subunit 3)
- STEAP1 (STEAP family member 1)
- STEAP1B (STEAP family member 1B)
- STT3A (STT3 oligosaccharyltransferase complex catalytic subunit A)
- TGFBI (transforming growth factor beta induced)
- TNFRSF10D (TNF receptor superfamily member 10d)
- TNPO1 (transportin 1)
- TRAM1 (translocation associated membrane protein 1)
- TRAM2 (translocation associated membrane protein 2)
- TRNP1 (TMF1 regulated nuclear protein 1)
- TWIST1 (twist family bHLH transcription factor 1)
- TWIST2 (twist family bHLH transcription factor 2)
- TXNRD1 (thioredoxin reductase 1)
- ULBP3 (UL16 binding protein 3)
- VGLL3 (vestigial like family member 3)
- WNT5A (Wnt family member 5A)
- YIPF5 (Yip1 domain family member 5)
